Relations of Saccharomyces cerevisiae VPS72 in curated interaction databases, through Pathway Commons

VPS72 interacts with CCA1 (IntAct) [PMID 16554755]; CCR4 (BioGRID) [PMID 29158339]; CCT3 (IntAct) [PMID 19536198]; EAF1 (IntAct) [PMID 16554755]; INO80 (IntAct) [PMID 16554755]; LSM4 (BioGRID) [PMID 10900456]; SSA1 (IntAct) [PMID 19536198]; SSA2 (IntAct) [PMID 19536198]; TRA1 (IntAct) [PMID 16554755].